# regulation of neural crest cell fate specification

Organism: Mus musculus
Source: Gene Ontology annotations
Aspect: biological process
Evidence codes: IMP mutant phenotype

Any process that modulates the frequency, rate or extent of neural crest cell fate specification.

Shown not to apply (1):
- Bmpr1a (bone morphogenetic protein receptor, type 1A): involved in, IMP PMID:15073157

Identifier: GO:1905295
Parent terms: is a regulation of cell fate specification; is a regulation of neural crest formation; is a regulation of neural crest cell differentiation
Regulates: regulates neural crest cell fate specification
